Organism: Gallus gallus
Source: Gene Ontology annotations
Aspect: biological process
Evidence codes: IBA biological aspect of ancestor; IEA electronic annotation; ISS sequence or structural similarity; TAS traceable author statement

Genes annotated directly (4):
- RUNX1 (runt-related transcription factor 1): involved in, IBA; IEA
- TGFB2 (transforming growth factor beta 2): involved in, IEA; ISS
- IL8L2 (interleukin 8 like 2): involved in, TAS PMID:16430960
- FLCN (folliculin): involved in, ISS

Genes annotated directly: involved in, IEA (12):
- A0A8V0X885
- CD34 (CD34 molecule)
- CDK13 (cyclin dependent kinase 13)
- CIAPIN1 (cytokine induced apoptosis inhibitor 1)
- CSF1R (colony stimulating factor 1 receptor)
- FLT3 (fms related tyrosine kinase 3)
- FOXN1 (forkhead box N1)
- MKNK2 (MAPK interacting serine/threonine kinase 2)
- OGT (O-linked N-acetylglucosamine (GlcNAc) transferase)
- PBXIP1 (PBX homeobox interacting protein 1)
- TEK (TEK receptor tyrosine kinase)
- ZBTB32 (zinc finger and BTB domain containing 32)

Genes annotated directly: involved in, IBA (5):
RTKN2, SH2B3, MEIS1, RUNX3, RUNX2

Further genes annotated to more specific terms (211):
MFHAS1, RACGAP1, BMP4, SLC25A38, EFNA2, TBX21, THOC5, IRF8, YY2, RAG1, TFRC, CDIN1, LOC121113234, DYRK3, TRAF6, EPHA2, NHEJ1, ENTPD7, HBB, TET2, FAM210B, GLO1, HSPA9, MYB, LECT2,
YTHDF2, SHH, ARMC6, GATA2, BATF3, SH2D6, ADGRG3, CHD7, GP9, CEBPA, VPS54, ARID3C, TOX, IKZF3, MTOR, IRF4, ASCL2, CD81, CD28, USP44, FST, KDR, QKI, PDP2, INFG,
P2RX5, ADAM17, LOC124417056, PIK3R1, CD79B, CASP8, HBAD, TNFSF11, LOC121110778, PRR7, NR3C1, HBE1, ZBTB46, IL33R, APP, MIXL1, NCOA6, MYH9, A0A8V0YZA1, TNFSF8, SERPINB10B, BAP1, GAB2, KIT, SRP54,
A0A8V0YZP4, TOP2B, MXRA7, NEMP1, SFRP2, PTPRC, A0A8V0YZX3, MED1, MFAP5, SFRP1, ABCB10, LOC121113232, TNFRSF11A, MLLT3, KAT6A, LCK, HBZ, A0A8V0Z0Z1, CAMK4, TPO, HBBR, GAS6, KMT2E, CD3E, DLL4,
TRPM2, LOC121106480, GPHRB, GLI3, IL15, TNFRSF13B, RHOH, JAG2, RNASE6, LOC124416945, IL31RA, LOC107049168, PIP4K2A, RAG2, A0A8V0Z6S0, IL10, ZFPM1, SBNO2, MPL, ACE, LFNG, CSF3, CDK5RAP3, OCSTAMP, SLC25A40,
BCL6, VPS33B, LOC107049158, SIRT1, RSAD2, KDM1A, ANXA1, LOC100857817, LBR, KCNQ1, NFKBIZ, TATDN3, DMTN, ZFP36L2, MAF, CD8A, A0A8V0YTA4, LOC107053306, ZBTB7B, KMT2A, RXRA, PTPRJ, HBE, LOC121110775, ITGB1,
LY6E, CD3D, ZNF131, A0A8V0YZX2, SLC4A2, JAK2, GATA3, LOC107053324, LOC121106473, UBA5, IREB2, LEPR, TUBB1, BMP2, WISP1, HBA1, HDAC4, A0A8V0XN35, LMBR1L, A0A8V0YZS7, FADD, JAGN1, ITK, A0A8V0Z212, A0A8V0XY91,
INHBA, SMC4, BLOC1S2, IL12B, NCKAP1L, SBDS, LYAR, A0A8V0Z7M0, HEATR3, PRKX, DCSTAMP, FARP2, STAT4, A0A8V0YZN7, PDE1B, TPM4, RABL3, UFL1, NFIL3, RELA, IKZF1, TPD52, NBEAL1, ATF4, CSF1,
A0A8V0YHD2, CDH17, EOMES, A0A8V0Z0H2, ATF2, NBEAL2, SH3PXD2A, ITGA9, A0A8V0YZ20, THEMIS, FOXP1

GO term: hemopoiesis
The process whose specific outcome is the progression of the myeloid and lymphoid derived organ/tissue systems of the blood and other parts of the body over time, from formation to the mature structure. The site of hemopoiesis is variable during development, but occurs primarily in bone marrow or kidney in many adult vertebrates.
Identifier: GO:0030097
Synonyms: blood cell biosynthesis; blood cell formation; haemopoiesis; hematopoiesis
Parent terms: is a cell development
Child terms with annotated genes: hematopoietic progenitor cell differentiation (18); leukocyte differentiation (152); myeloid cell differentiation (107); embryonic hemopoiesis (8); post-embryonic hemopoiesis (2); definitive hemopoiesis (4); myeloid cell development (26); hematopoietic stem cell proliferation (4)
